Organism: Mus musculus
Source: RegNetwork

Targets (59):
Abtb1, Ankra2, Ankrd49, Ankrd7, Asb6, Ash1l, Brca1, Cdk9, Cers2, Cers5, Chd4, Ciita, Dedd, Ercc8, Hdac10, Jarid2, Kdm5d, Mecp2, Med16, Med20, Mms19, Mtf2, Naa15, Nkd2, Nkrf,
Per1, Phf1, Pms1, Polr1a, Polr2b, Polr3f, Pou5f1, Pwp1, Rai14, Rara, Rest, Rfxap, Rorc, Rpgrip1l, Sall4, Sirt2, Smarca1, Snapc4, Srebf1, Tle6, Trip4, Trps1, Ubp1, Xab2, Ywhae,
Zbtb24, Zdhhc6, Zfp111, Zfp180, Zfp281, Zfp292, Zfp42, Zfp82, Zswim4

Regulator: Ewsr1 (Ewing sarcoma breakpoint region 1)
